PMC9775089-biomedicines-10-03122.nxml--RUNX2 Targets RUNX2
Homo sapiens, Enrichr library Rummagene transcription factors

Study: PMC9775089
Set type: gene sets mined from supplementary tables of open-access papers
Resource: https://rummagene.com/

Genes (26):
BTBD8, SYNPO2, NR0B2, ESR1, LRP5, SNAPIN, ZNF585B, ELANE, HDAC5, HES1, PJVK, TLE1, ALYREF, HNRNPU, PRUNE1, ZNF436, RNF145, REM2, ZNF585A, YAP1, VEPH1, KAT6B, R3HDML, ERP27, NAGK,
ETS1
